Gene set: reticular nucleus
Species: Mus musculus (genes given as human orthologs)
Database: Harmonizome dataset Allen Brain Atlas Adult Mouse Brain Tissue Gene Expression Profiles
Set type: tissue
Association: gene-tissue associations by differential expression of gene across tissues
Measurement: gene expression by in situ hybridization

High expression (209):
BMPER, PHETA2, GPX1, SERPINA7, OR6A2, LANCL3, GALNT5, FKBP10, HTRA4, CSRP1, SLC45A1, GLRX2, TSPAN2, MEGF11, CASP16P, CTRC, RAB31, SLC23A1, OR1J1, KCNS3, ERGIC2, ADCY10, LRRC38, SCIN, PCDHA1,
FIGN, LAMP2, GALNT6, OMD, FRMD8, EPO, PEAK1, PGM5, MEIOB, KHDC4, FREY1, TPGS2, CBX4, SLC16A8, SAMD5, ARHGAP23, OLIG1, CYP11A1, CRYBB3, WNT3A, PSTPIP2, GOLGA7, ACSL3, STARD9, CLIC4,
SDF2L1, IAH1, FHDC1, HCRT, SURF6, TEX56P, NR2F1, RAMP3, COCH, VEGFC, PHLPP1, UCN3, SECISBP2L, ASPA, BPGM, OAS2, CEL, C3orf18, H1-6, ISL1, ANKRD22, PPP1R14A, SLC44A1, LEF1, TAB3,
OPALIN, AZI2, ESRRG, TRIM65, TRMT10C, CCDC175, GRM3, CEND1, GJC1, WDR5, ANKMY1, REPS2, TOP1, SEMA4D, SYCE1, UBASH3B, FGD5, CHLSN, MIEF2, RASGRP4, ABHD12B, ERO1B, THEMIS, SOCS6, CDC6,
CCDC125, FRAT2, TDRD3, GAMT, SGK1, OR52B4, C19orf38, TAF7L, ICE2, GZMA, DYNC1H1, RRS1, APC, SLC22A15, SOX10, GBE1, PMCH, ODAPH, LAMA5, GPR15, PPARD, CDC42EP2, VWC2, SQSTM1, COX7A2,
IKZF2, LEMD2, WFDC5, DDAH1, TXN2, FRYL, CLK3, ZNF641, EXTL3, SEMA6A, MEFV, PLCH1, ZNF385A, VANGL1, LRRD1, CRYAB, SYT6, IL7, TM7SF2, GLIPR2, SNIP1, ENPP6, SESN2, MOBP, TAGAP,
CD82, DESI1, ZFP91, UTP14C, MYO1D, SOCS5, TLN2, ARHGAP24, CREB5, DPT, HAS1, SGK2, NUP37, IL17RE, GPR82, FAM151B, SAP30BP, OR10V1, PNLIPRP2, BRI3BP, CCDC60, FAM163A, TNNT1, ATP8B2, EIF2A,
PPARGC1A, ADARB2, CRYBG1, CTPS1, GNA12, TRIM42, TRIM59, TIPRL, EIF4G1, C11orf87, ARL5C, ZNF644, GEMIN6, TPRG1, TRDMT1, CAPN5, MCAT, GSN, KLHDC8A, GBP4, TBC1D22A, KCNIP1, WIPI1, CFD, SCUBE2,
ZNF189, IGFALS, MED29, ACTRT3, RTKN, SCFD2, H2AJ, ZFAT, VEGFA

Low expression (184):
TMEM117, SLC6A14, GTF2A2, KDM2B, SHQ1, DUOXA2, SLC25A43, LYPLAL1, PDCD1LG2, GARIN5A, C11orf86, PJVK, RNF40, TNFRSF11B, ALDH1L2, SFRP4, DET1, SLC22A12, NUFIP1, ZNF446, INHBE, TRIB1, P3H1, RHCG, ASB5,
DEGS2, C16orf96, GFPT2, PLA1A, SLC25A29, MRGPRX2, PRSS12, NUDCD2, PDIK1L, CXCR2, TESPA1, STKLD1, LEP, RNF144A, B3GALT4, CYP7A1, KLK3, SLC8B1, MPL, SHCBP1L, CPA1, GEMIN4, A1CF, MAP4K1, PCDHB5,
FREM2, TRMT11, NAA15, TRAM2, FSCN3, GRM2, DENND3, ADAM18, TNNI3, CLEC4A, LYSMD3, GBA1, SLC38A12, PCBD2, ACOT9, CASP14, ZNF518A, COG4, DTD2, RNF213, BRICD5, ACTL7B, DTWD1, PCDHGA2, BPIFA2,
ZBTB24, LGSN, PGGHG, CLN3, WFIKKN1, MARCHF1, PPP4R3B, RBM4B, ART5, FUNDC1, GCNT2, IGSF21, GRXCR2, HUNK, LAD1, METTL18, RAD51AP1, ZNF583, KDM4C, HSPA14, CHD1, TUBD1, KLHL31, PPP3R2, FGF19,
XTBD1, SLC67A1, YTHDF2, DPP4, VSIG1, NTRK3, ACKR4, SUSD4, HACD1, ADAM33, SCGB3A1, GSC2, PHF6, KCNQ4, TNNI3K, TAS2R41, CHTF18, THAP1, SYN3, RTN4IP1, AADAC, MATCAP1, ATG7, HDAC10, IFT54,
KRT36, SLC5A1, ADAT2, PIN1, OR52D1, CASP8AP2, EXOSC1, NAPRT, TRIM10, ANKRD1, PTRH2, GC, KLRB1, STX19, RNF212, CHMP6, SLC22A2, RNPS1, LRRC69, ORAI1, FASTKD5, WDR27, LEO1, ERAS, HSD3B1,
NR3C2, MYSM1, RABL3, SLC25A24, ZNF394, CSRP3, SCP2, SLAMF6, PLA2G4A, TTC24, PELI2, TSHB, PRNP, BARX2, MAPK12, CD96, RIMS4, RWDD2B, PAX9, FAM78B, LZTFL1, NADK, APOA2, MTHFD1L, UTP3,
VPS26B, SF3A3, SLC13A2, ARRDC2, DNASE1L1, ARMCX5, REM1, ROCK1, SLA
